Organism: Macaca mulatta
Source: Gene Ontology annotations
Aspect: biological process
Evidence codes: IBA biological aspect of ancestor; IEA electronic annotation

Genes annotated directly (2):
- ANGEL1 (angel homolog 1): involved in, IBA
- ANGEL2 (angel homolog 2): involved in, IBA; IEA

GO term: mitochondrial mRNA 3'-end processing
Any process involved in forming the mature 3' end of an mRNA molecule that derives from the mitochondrial genome.
Identifier: GO:0090616
Parent terms: is a mitochondrial RNA 3'-end processing; is a mRNA 3'-end processing; is a mitochondrial mRNA processing
